Organism: Homo sapiens
Source: DisGeNET, all sources
Class: Neoplastic Process

Score below 0.1, mostly text-mined (6):
- RB1 (RB transcriptional corepressor 1)
- ESD (esterase D)
- RET (ret proto-oncogene)
- TP53 (tumor protein p53)
- VHL (von Hippel-Lindau tumor suppressor)
- RBM45 (RNA binding motif protein 45)

Disease: Retinoblastoma bilateral
UMLS: C0854914
